Cell type: Epithelial cell, Epithelium
Species: Mus musculus
Database: singleCellBase
Subtypes: Non-ameloblast epithelium cells
Papers: A large pool of actively cycling progenitors orchestrates self-renewal and injury repair of an ectodermal appendage
Tissue: Epithelium

Markers, PMID 31481792 (2):
Cldn10, Sfrp5
